# nuclear thyroid hormone receptor binding

Organism: Xenopus laevis
Source: Gene Ontology annotations
Aspect: molecular function
Evidence codes: IEA electronic annotation; IPI physical interaction; ISS sequence or structural similarity

Binding to a nuclear thyroid hormone receptor.

Genes annotated directly (7):
- thra.L (thyroid hormone receptor alpha L homeolog): enables, IPI with rxra.L PMID:8969201
- rxra.S (retinoid X receptor alpha S homeolog): enables, IEA
- ncoa2.S (nuclear receptor coactivator 2 S homeolog): enables, ISS
- rxrb.L (retinoid X receptor beta L homeolog): enables, IEA
- rxrb.S (retinoid X receptor beta S homeolog): enables, IEA
- rxrg.L (retinoid X receptor gamma L homeolog): enables, IPI with thra.L PMID:8969201; IEA
- rxra.L (retinoid X receptor alpha L homeolog): enables, IPI with UniProtKB:P18115 PMID:8969201; IEA

Identifier: GO:0046966
Parent terms: is a nuclear receptor binding
